GO term: protein deacetylation
Species: Homo sapiens
Database: Gene Ontology annotations
Description: The removal of an acetyl group from a protein amino acid. An acetyl group is CH3CO-, derived from acetic [ethanoic] acid.
Identifier: GO:0006476
Synonyms: protein amino acid deacetylation
Parent terms: is a protein deacylation
Child terms with annotated genes: peptidyl-lysine deacetylation (3); tubulin deacetylation (3)
Aspect: biological process
Evidence codes: IDA direct assay; IMP mutant phenotype

Genes annotated directly (9):
- HDAC3 (histone deacetylase 3): involved in, IDA PMID:21030595
- HDAC7 (histone deacetylase 7): involved in, IMP PMID:30538141
- SIRT5 (sirtuin 5): involved in, IDA PMID:18680753
- SIRT7 (sirtuin 7): involved in, IDA PMID:26867678; IDA PMID:28886238; IDA PMID:30944854; IDA PMID:31075303
- SIRT3 (sirtuin 3): involved in, IDA PMID:16788062
- HDAC6 (histone deacetylase 6): involved in, IDA PMID:28516954
- SIRT2 (sirtuin 2): involved in, IDA PMID:20543840; IDA PMID:21949390; IDA PMID:24177535
- SIRT6 (sirtuin 6): involved in, IMP PMID:27457971
- SIRT1 (sirtuin 1): involved in, IDA PMID:18203716; IDA PMID:18662546; IDA PMID:20027304; IMP PMID:24824780; 1 more

Shown not to apply (2):
- SIRT2 : involved in, IDA PMID:24177535
- SIRT5 : involved in, IDA PMID:22076378

Further genes annotated to more specific terms (2):
FLNA, SIRT4
